Transcription factor: ZNF442 (zinc finger protein 442)
Species: Homo sapiens
Database: ChEA3 tissue library, cervix
Content: genes co-expressed with the factor in samples of this tissue

Co-expressed genes (299):
MROH1, PRELID1P3, TAS2R13, ATP8A2P2, CPLX2, CTBP2P2, OR2B2, ADAM32, OMD, NDUFA9P1, MARK2P8, ZNF75BP, RPSAP51, RP11-775J23.2, TFAP2B, RP11-456J20.1, KCNK12, STXBP5L, CLDN5, AC003989.4, AC073091.2, RP11-767L7.1, RP11-73E6.2, RP11-85L21.5, SLC5A4,
SUCLA2P2, OR7A19P, RBBP4P1, RWDD4P1, ALDH7A1P1, GUSBP4, RP11-1264N5.1, KYNU, POTEC, DDI1, ULK4, FLRT1, OR51B6, DDX18P5, SNX18P10, OR52D1, OR51I2, OGN, RECQL4, AP000347.2, PDHA1P1, RP1-154J13.3, AP004289.1, GPR22, RLIMP1,
RP11-124L9.2, LRRN3, OR51J1, HERC4, TTN, NANOGP4, RPL17P17, RP11-173G21.1, RP11-820K3.4, RP11-848G14.5, OR6L2P, RP1-106C24.1, SMG1P1, RP11-335E8.1, PROX2, SMG1P7, PHB1P19, INSYN2A, DGCR8, RP11-807E13.2, AC012066.1, MTHFD1P1, HSD17B2, ANKRD36C, AC000362.1,
CLDN18, RP11-436M15.1, TACR1, RP3-406C18.1, RP11-98J23.1, OR4G1P, RP11-677N16.1, COL7A1, SMAD2, LAMA5, KNOP1P2, MORC4, CTD-2522E6.4, RP11-974F13.5, TONSL, INTS6, YAF2, LRP2BP, NPIPA1, SLC22A25, RP11-453N18.1, OPLAH, BLK, RRP7BP, TAS2R30,
NFAT5, SLC22A8, RP11-420K10.1, RP1-154J13.2, KRT20, SMG1, NYAP2, KCNV2, GOLGA8N, L3MBTL1, FGF13, CEP295NL, WI2-88277B6.1, OR51Q1, CECR7, CHCHD4P5, DZIP1L, RP11-451F14.1, TAS2R18P, NANOGP1, SMG1P5, BX004987.1, INTU, AIMP1P1, TAS2R46,
EEF1D, MAGEC2, RP11-98J23.2, GPATCH2L, PKD1P6, GAPDHP39, RP11-187E13.3, B4GALNT2, ZNF75D, RP11-1023L17.1, FRK, ATG2A, ANKRD36, GS1-165B14.2, RP1-142F18.2, NEB, TEX9, RP3-406C18.2, SLC25A39P1, STAG3L5P, RIMKLB, SMG1P4, PGGHG, RP11-1029M24.4, ANGPT2,
APBA3, WDR90, OPHN1, LINC02210, C19orf25, ESR2, RP1-47A17.1, FNIP1, FTO, RP11-193I22.2, DNASE1, GUSBP2, CYP46A1, GAPDHP61, INO80D, KIAA0825, FLCN, NOPCHAP1, TMEM45A, RNF113B, ORC4, DUXAP9, RAD51AP1P1, SMG1P6, OR13Z3P,
CLASP2, ZNF471, POTEG, CARNS1, BLOC1S6, CEP72, ATG7, ARID1B, CRACR2B, ATP10B, PAPLN, EFCAB6, CTD-2560C21.1, RANBP17, HELLS, RP11-161H23.8, TAS2R15P, PKD1P1, MIPOL1, PCNT, RP11-216N14.7, SMG1P3, RYR2, ZNF500, MAMDC4,
TPCN2, PKD1, FSIP2, RP11-351O1.4, MEGF11, DDHD1, AC002075.3, TIMM23B, KRT12, RNF11P2, CFL1P7, C6orf163, BMS1P1, MCPH1, OR52H1, CA4, RIMBP3, EIF5AP3, RPAP2, LDHAL6CP, POU5F2, EFCAB3, KRT18P54, RP11-667F9.1, MCTP2,
RP11-22B10.3, SNX18P25, RP11-420A21.1, EDRF1, POU5F1P5, TMEM161B, RP11-726G1.1, AP004290.1, TMEM182, RP11-220I1.4, RP11-1212A22.1, NKPD1, CHD2, RP11-613E4.5, RP11-680L20.1, SMG1P2, AC069063.2, TRMT11, SRGAP2, SPATA31C2, SFRP5, TEPSIN, RP11-288K12.1, PPP1R14BP5, KMT2C,
ABL2, SHC4, AP004289.2, GADL1, IGFL4, INO80C, NUTM2B, ADCK5, RP11-533K9.3, RP11-390P2.2, CCDC122, PLEKHA1, LCOR, SLC26A1, POLE, RP11-416A17.1, ASPSCR1, CRIPTOP6, SCART1, PTCH2, TBC1D10C, CAPS2, SLC25A16, BRD7P4, RP11-822E23.6,
GATD1, GPR52, OVOS2P, SFXN5, RP11-164H5.1, STAG3L4, OR13H1, AC104389.31, KPNA5, RP11-252A24.2, UNC80, KCTD9P5, ZBTB8OSP1, PLEKHG2, SNRPGP9, CEP43, B3GAT1, RP11-12A20.4, ESYT3, EME2, FAM241A, TBC1D29P, OR51I1, ACSM2A
